Organism: Drosophila melanogaster
Source: Gene Ontology annotations
Aspect: biological process
Evidence codes: IGI genetic interaction; IMP mutant phenotype; NAS non-traceable author statement; TAS traceable author statement

Genes annotated directly (34):
- ave (aveugle): involved in, IMP PMID:16600911
- B-H1 (BarH1): involved in, IMP PMID:1346120
- B-H2 (BarH2): involved in, IMP PMID:1346120
- boi (brother of ihog): involved in, IGI with ihog PMID:21044292
- bun (bunched): involved in, IMP PMID:7555710
- Cdc16 (Cell division cycle 16): involved in, IGI with Nek2 PMID:28041905; IMP PMID:28041905
- cnk (connector enhancer of ksr): involved in, IMP PMID:16600911; IMP PMID:9814705; IMP PMID:9927462
- CSN4 (COP9 signalosome subunit 4): involved in, IMP PMID:11779478
- CSN5 (COP9 signalosome subunit 5): involved in, IMP PMID:11779478
- DCTN1-p150 (Dynactin 1, p150 subunit): involved in, IMP PMID:9108366
- dsh (dishevelled): involved in, IMP PMID:28041905
- eff (effete): involved in, IMP PMID:12215542
- Egfr (Epidermal growth factor receptor): involved in, IMP PMID:16377567
- ex (expanded): involved in, IGI with Mer PMID:16581517; IMP PMID:17258190
- gl (glass): involved in, IMP PMID:26952983; IMP PMID:27105580; IMP PMID:39154080
- hbs (hibris): involved in, NAS PMID:20599904; IMP PMID:22814602
- hh (hedgehog): involved in, TAS PMID:15273984
- hop (hopscotch): involved in, IMP PMID:10479459
- Ire1 (Inositol-requiring enzyme-1): involved in, IMP PMID:24183663
- kirre (kin of irre): involved in, NAS PMID:20599904
- mask (multiple ankyrin repeats single KH domain): involved in, IMP PMID:11782402
- mbl (muscleblind): involved in, IMP PMID:9334280
- mbt (mushroom bodies tiny): involved in, IMP PMID:12490550
- Mer (Merlin): involved in, IGI with ex PMID:16581517
- mir-7 (mir-7 stem loop): involved in, IMP PMID:16377567
- Nek2 (Nek2): involved in, IGI with Cdc16 PMID:28041905
- Optix (optix): involved in, IMP PMID:15937930
- pnt (pointed): involved in, IMP PMID:39154080
- rst (roughest): involved in, NAS PMID:20599904
- S (Star): involved in, IMP PMID:23549788
- salm (spalt major): involved in, IMP PMID:11528479
- Shc (SHC-adaptor protein): involved in, IMP PMID:10882065
- sns (sticks and stones): involved in, NAS PMID:20599904
- Usp5 (Ubiquitin specific protease 5): involved in, IMP PMID:24643212

Complexes and other annotated entities (3):
- hbs-rst cell adhesion complex: involved in, NAS PMID:20599904
- rst-sns cell adhesion complex: involved in, NAS PMID:20599904
- sns-kirre cell adhesion complex: involved in, NAS PMID:20599904

Further genes annotated to more specific terms (153):
14-3-3zeta, Cka, Sec6, gbb, pyd, Dab, PQBP1, Hr3, ru, l(2)gl, lz, bdl, dac, rl, E(spl)mdelta-HLH, Lar, Nrk, rno, trol, p47, yki, stan, phyl, PIG-S, Fur2,
nej, ro, spg, rau, Actbeta, emc, Liprin-alpha, klg, hpo, Atx2, ss, Tao, PIG-V, Moe, Smyd4-4, CG12605, crb, Rala, EMC3, PIG-C, melt, sens, dos, tsr, hth,
msk, lola, tau, Sos, didum, Vps4, Rab11, Rac1, sav, eys, pros, Alk, kay, msi, Rap1, Syn2, ast, Slik, aop, Mad, daw, 14-3-3epsilon, chp, scrib, mts,
Su(dx), rin, Amph, Smox, PDZ-GEF, ttk, Ten-m, grh, Cbl, rumi, SP2353, wts, Raf, csw, Smyd4-1, dpp, Jra, Past1, tkv, Delta, Blimp-1, sina, amon, drk, jeb,
vimar, br, vn, klar, elB, Rich, Pten, Synd, Smyd4-3, noc, Rip11, Mob2, N, Cam, dpn, seq, Ras85D, ninaG, scrt, sev, Pph13, Dsor1, Rab6, Smyd4-2, Nf-YA,
capt, prom, tld, Doa, dysc, RhoGAP100F, CadN, eya, oc, myo, klu, rho, ninaE, GAA1, Pez, svp, EcR, ato, put, boss, kibra, tutl, fz, bdg, CadN2,
fry, ksr, Lis-1

GO term: compound eye photoreceptor cell differentiation
The process in which a relatively unspecialized cell acquires the specialized features of an eye photoreceptor cell.
Identifier: GO:0001751
Parent terms: is a eye photoreceptor cell differentiation; part of compound eye morphogenesis
Child terms with annotated genes: compound eye photoreceptor fate commitment (74); compound eye photoreceptor development (85); R8 cell differentiation (39); R7 cell differentiation (52); R1/R6 cell differentiation (7); R2/R5 cell differentiation (1); R3/R4 cell differentiation (18)
